# ginkgolide-J

Organism: Homo sapiens
Source: Probes & Drugs

Targets (4):
- GLRA1 (glycine receptor alpha 1): inhibitor
- GLRA2 (glycine receptor alpha 2): inhibitor
- GLRA3 (glycine receptor alpha 3): inhibitor
- GLRB (glycine receptor beta): inhibitor
